Compound: PD180092
Species: Homo sapiens
Database: Probes & Drugs

Targets (6):
- CA1 (carbonic anhydrase 1): biochemical pActivity 4.84
- CA12 (carbonic anhydrase 12): biochemical pActivity 7.51
- CA2 (carbonic anhydrase 2): biochemical pActivity 6.88
- CA4 (carbonic anhydrase 4): biochemical pActivity 5.68
- CA5A (carbonic anhydrase 5A): biochemical pActivity 7.13
- CA9 (carbonic anhydrase 9): biochemical pActivity 6.95
